Organism: Caenorhabditis elegans
Source: Gene Ontology annotations
Aspect: cellular component
Evidence codes: IBA biological aspect of ancestor; IDA direct assay

Genes annotated directly (3):
- mppb-1 (Mitochondrial-processing peptidase subunit beta): part of, IDA PMID:16788047; IBA
- ucr-1: part of, IBA
- mppa-1 (Mitochondrial-processing peptidase subunit alpha): part of, IDA PMID:16788047; IBA

GO term: mitochondrial processing peptidase complex
A protein complex consisting of a regulatory subunit (alpha-MPP) and a catalytic subunit (beta-MPP) that catalyzes the release of N-terminal targeting peptides from precursor proteins imported into the mitochondrion.
Identifier: GO:0017087
Parent terms: is a mitochondrial protein-containing complex; is a endopeptidase complex; part of mitochondrial matrix
